# abnormal chorion morphology

Organism: Mus musculus
Source: Mouse Genome Informatics, Mammalian Phenotype annotations of single-gene genotypes

any structural anomaly of the outermost extraembryonic membrane

Genes whose perturbation gives this phenotype (42):
- Abi1 (abl interactor 1): Abi1<tm1Pen>/Abi1<tm1Pen> PMID:21173240
- Arhgef7 (Rho guanine nucleotide exchange factor): Arhgef7<tm1Dprk>/Arhgef7<tm1Dprk> PMID:31402636
- Armh3 (armadillo-like helical domain containing 3): Armh3<tm1a(EUCOMM)Wtsi>/Armh3<tm1a(EUCOMM)Wtsi> PMID:29539633
- Ascl2 (achaete-scute family bHLH transcription factor 2): Ascl2<tm1Alj>/Ascl2<tm1Alj> PMID:8090202; Ascl2<tm1Alj>/Ascl2<tm1Alj> PMID:7773285; Ascl2<tm1Alj>/Ascl2<+> PMID:7773285
- Bap1 (Brca1 associated protein 1): Bap1<tm1a(EUCOMM)Hmgu>/Bap1<tm1a(EUCOMM)Hmgu> PMID:29539633
- Bmp2 (bone morphogenetic protein 2): Bmp2<tm1Brd>/Bmp2<tm1Brd> PMID:8898212
- Bmp4 (bone morphogenetic protein 4): Bmp4<tm1.1Jlch>/Bmp4<tm2Blh> PMID:16624858
- Bptf (bromodomain PHD finger transcription factor): Bptf<Gt(A012C04)Wrst>/Bptf<Gt(A012C04)Wrst> PMID:18794365
- Cnot4 (CCR4-NOT transcription complex, subunit 4): Cnot4<tm1b(EUCOMM)Wtsi>/Cnot4<tm1b(EUCOMM)Wtsi> PMID:29539633
- Coq4 (coenzyme Q4): Coq4<tm1a(EUCOMM)Wtsi>/Coq4<tm1a(EUCOMM)Wtsi> PMID:29539633
- Crb2 (crumbs family member 2): Crb2<tm1a(KOMP)Wtsi>/Crb2<tm1a(KOMP)Wtsi> PMID:29539633
- Cripto (cripto, EGF-CFC family member): Cripto<tm1Eda>/Cripto<tm1Eda> PMID:9876177
- Crls1 (cardiolipin synthase 1): Crls1<tm1a(EUCOMM)Wtsi>/Crls1<tm1a(EUCOMM)Wtsi> PMID:29539633
- Ddx42 (DEAD box helicase 42): Ddx42<tm1b(EUCOMM)Wtsi>/Ddx42<tm1b(EUCOMM)Wtsi> PMID:29539633
- Dnmt3l (DNA methyltransferase 3-like): Dnmt3l<tm1Enl>/Dnmt3l<tm1Enl> PMID:11934864; Dnmt3l<tm1Bes>/Dnmt3l<tm1Bes> PMID:11719692
- Dpm1 (dolichyl-phosphate mannosyltransferase subunit 1, catalytic): Dpm1<tm1b(KOMP)Wtsi>/Dpm1<tm1b(KOMP)Wtsi> PMID:29539633
- Erf (Ets2 repressor factor): Erf<tm1Gmav>/Erf<tm1Gmav> PMID:17502352
- Esrrb (estrogen related receptor, beta): Esrrb<tm1Vgi>/Esrrb<tm1Vgi> PMID:9285590
- Fgf8 (fibroblast growth factor 8): Fgf8<tm1.2Mrt>/Fgf8<tm1.2Mrt> PMID:10421635; Fgf8<tm1.4Mrt>/Fgf8<tm1.4Mrt> PMID:10421635; Fgf8<tm1.2Mrt>/Fgf8<tm1.4Mrt> PMID:10421635
- Fgfr1 (fibroblast growth factor receptor 1): Fgfr1<tm1Jrt>/Fgfr1<tm1Jrt> PMID:8001822
- G6pdx (glucose-6-phosphate dehydrogenase X-linked): G6pdx<tm1Luz>/Y PMID:12169625; G6pdx<tm1Luz>/G6pdx<+> PMID:12169625
- Gtpbp3 (GTP binding protein 3): Gtpbp3<tm1a(KOMP)Wtsi>/Gtpbp3<tm1a(KOMP)Wtsi> PMID:29539633
- H13 (histocompatibility 13): H13<tm1b(KOMP)Wtsi>/H13<tm1b(KOMP)Wtsi> PMID:29539633
- Hand1 (heart and neural crest derivatives expressed 1): Hand1<tm1Eno>/Hand1<tm1Eno> PMID:9500550
- Med23 (mediator complex subunit 23): Med23<em1(IMPC)Wtsi>/Med23<em1(IMPC)Wtsi> PMID:29539633
- Myc (Myc proto-oncogene, bHLH transcription factor): Myc<tm1Atp>/Myc<tm1Atp> PMID:18550708
- Nr6a1 (nuclear receptor subfamily 6, group A, member 1): Nr6a1<tm2Coo>/Nr6a1<tm2Coo> PMID:12381721; Nr6a1<tm1Coo>/Nr6a1<tm1Coo> PMID:11134352
- Nrbp1 (nuclear receptor binding protein 1): Nrbp1<tm3b(EUCOMM)Wtsi>/Nrbp1<tm3b(EUCOMM)Wtsi> PMID:29539633
- Pagr1a (PAXIP1 associated glutamate rich protein 1A): Pagr1a<tm1Kaig>/Pagr1a<tm1Kaig> PMID:24633704
- Pitrm1 (pitrilysin metallepetidase 1): Pitrm1<tm1a(KOMP)Wtsi>/Pitrm1<tm1a(KOMP)Wtsi> PMID:29539633
- Pnpla6 (patatin-like phospholipase domain containing 6): Pnpla6<tm1Mos>/Pnpla6<tm1Mos> PMID:14749382
- Rab21 (RAB21, member RAS oncogene family): Rab21<tm1b(KOMP)Wtsi>/Rab21<tm1b(KOMP)Wtsi> PMID:29539633
- Setd5 (SET domain containing 5): Setd5<tm1a(EUCOMM)Wtsi>/Setd5<tm1a(EUCOMM)Wtsi> PMID:29539633
- Smad1 (SMAD family member 1): Smad1<tm1Rob>/Smad1<tm1Rob> PMID:11566864
- Smad2 (SMAD family member 2): Smad2<tm1Rob>/Smad2<tm1Rob> PMID:9529255
- Supt3 (SPT3, SAGA and STAGA complex component): Supt3<tm1a(EUCOMM)Hmgu>/Supt3<tm1a(EUCOMM)Hmgu> PMID:29539633
- Suz12 (SUZ12 polycomb repressive complex 2 subunit): Suz12<Gt(Betageo)1Khe>/Suz12<Gt(Betageo)1Khe> PMID:15385962
- Timmdc1 (translocase of inner mitochondrial membrane domain containing 1): Timmdc1<tm1b(EUCOMM)Wtsi>/Timmdc1<tm1b(EUCOMM)Wtsi> PMID:29539633
- Tsix (X (inactive)-specific transcript, opposite strand): Tsix<tm1Enl>/? PMID:11262229
- Wnt7b (WNT family member 7B): Wnt7b<tm1Parr>/Wnt7b<tm1Parr> PMID:11543617
- Wrap53 (WD repeat containing, antisense to Trp53): Wrap53<tm1b(EUCOMM)Wtsi>/Wrap53<tm1b(EUCOMM)Wtsi> PMID:29539633
- Zfp568 (zinc finger protein 568): Zfp568<chato>/Zfp568<chato> PMID:21094155

Further genes annotated to more specific terms (29):
- Hnf4a (hepatic nuclear factor 4, alpha)
- Pparg (peroxisome proliferator activated receptor gamma)
- Wnt3 (WNT family member 3)
- Spint1 (serine protease inhibitor, Kunitz type 1)
- Dab2 (disabled 2, mitogen-responsive phosphoprotein)
- Snai1 (snail family zinc finger 1)
- Ccn1 (cellular communication network factor 1)
- Lin9 (lin-9 DREAM MuvB core complex component)
- Arnt (aryl hydrocarbon receptor nuclear translocator)
- Elf5 (E74-like factor 5)
- Enpp2 (ectonucleotide pyrophosphatase/phosphodiesterase 2)
- Rbm14 (RNA binding motif protein 14)
- Gnpnat1 (glucosamine-phosphate N-acetyltransferase 1)
- Gcm1 (glial cells missing homolog 1)
- Elavl1 (ELAV like RNA binding protein 1)
- Taf13 (TATA-box binding protein associated factor 13)
- Bcas3 (BCAS3 microtubule associated cell migration factor)
- Commd1 (COMM domain containing 1)
- Hsd17b12 (hydroxysteroid (17-beta) dehydrogenase 12)
- Mtch2 (mitochondrial carrier 2)
- Acvr1 (activin A receptor, type 1)
- Hsp90b1 (heat shock protein 90, beta (Grp94), member 1)
- Ss18 (SS18, subunit of BAF chromatin remodeling complex)
- Gjb3 (gap junction protein, beta 3)
- Bcl9l (B cell CLL/lymphoma 9-like)
- Notch2 (notch 2)
- Fosl1 (fos-like antigen 1)
- Nhlrc2 (NHL repeat containing 2)
- Cubn (cubilin)

Identifier: MP:0002836
Parent terms: is a abnormal extraembryonic tissue morphology
Child terms with annotated genes: abnormal chorionic plate morphology (15); absent chorion (18)
